# Purpura, Thrombotic Thrombocytopenic

Organism: Homo sapiens
Source: Comparative Toxicogenomics Database

Marker or mechanism genes (4):
- ADAMTS13 (ADAM metallopeptidase with thrombospondin type 1 motif 13): PMID 12656756
- THBD (thrombomodulin): PMID 7740478
- F3 (coagulation factor III, tissue factor): PMID 7740478
- TFPI (tissue factor pathway inhibitor): PMID 7740478

Identifier: MESH:D011697
